# benign prostate hyperplasia deregulated

Organism: Homo sapiens
Source: miEAA, Published Diseases mature

microRNAs (123):
- hsa-miR-302c-3p
- hsa-miR-663a
- hsa-miR-18a-5p
- hsa-miR-27a-5p
- hsa-miR-126-3p
- hsa-miR-145-3p
- hsa-miR-34c-3p
- hsa-miR-25-5p
- hsa-miR-200b-5p
- hsa-miR-658
- hsa-miR-93-5p
- hsa-let-7e-3p
- hsa-miR-524-3p
- hsa-miR-27a-3p
- hsa-miR-124-5p
- hsa-miR-890
- hsa-miR-382-5p
- hsa-miR-604
- hsa-miR-18b-5p
- hsa-miR-218-1-3p
- hsa-miR-421
- hsa-miR-371a-5p
- hsa-miR-187-5p
- hsa-miR-574-3p
- hsa-miR-32-5p
- hsa-miR-1249-3p
- hsa-miR-222-3p
- hsa-miR-380-5p
- hsa-miR-320b
- hsa-miR-708-3p
- hsa-miR-363-5p
- hsa-miR-26b-5p
- hsa-miR-454-3p
- hsa-miR-1915-3p
- hsa-miR-148a-3p
- hsa-miR-320c
- hsa-miR-635
- hsa-let-7g-5p
- hsa-miR-326
- hsa-miR-1288-3p
- hsa-miR-581
- hsa-miR-106a-5p
- hsa-miR-601
- hsa-miR-130a-5p
- hsa-miR-374a-5p
- hsa-miR-595
- hsa-miR-551b-3p
- hsa-miR-21-5p
- hsa-miR-130a-3p
- hsa-miR-140-3p
- hsa-miR-138-1-3p
- hsa-miR-26a-2-3p
- hsa-miR-363-3p
- hsa-miR-20b-5p
- hsa-miR-644a
- hsa-miR-1203
- hsa-miR-423-5p
- hsa-miR-628-3p
- hsa-miR-346
- hsa-miR-558
- hsa-miR-891b
- hsa-miR-1226-3p
- hsa-miR-320a-3p
- hsa-miR-1255b-5p
- hsa-miR-221-3p
- hsa-miR-513a-3p
- hsa-miR-146b-5p
- hsa-miR-155-5p
- hsa-miR-144-3p
- hsa-miR-96-5p
- hsa-miR-493-5p
- hsa-miR-580-3p
- hsa-miR-496
- hsa-miR-510-5p
- hsa-miR-766-3p
- hsa-miR-940
- hsa-miR-122-5p
- hsa-miR-181b-5p
- hsa-miR-208b-3p
- hsa-miR-639
- hsa-let-7d-5p
- hsa-miR-660-5p
- hsa-miR-520d-3p
- hsa-miR-624-3p
- hsa-miR-20a-5p
- hsa-miR-616-5p
- hsa-miR-301a-3p
- hsa-miR-296-5p
- hsa-miR-125a-3p
- hsa-miR-30c-5p
- hsa-miR-32-3p
- hsa-miR-409-3p
- hsa-miR-320d
- hsa-miR-93-3p
- hsa-miR-17-5p
- hsa-miR-578
- hsa-miR-27b-3p
- hsa-miR-520e-3p
- hsa-miR-598-3p
- hsa-miR-26a-5p
- hsa-miR-760
- hsa-miR-101-3p
- hsa-miR-106b-5p
- hsa-miR-934
- hsa-miR-1305
- hsa-miR-545-3p
- hsa-miR-141-5p
- hsa-miR-1908-5p
- hsa-miR-132-5p
- hsa-miR-1293
- hsa-miR-33b-5p
- hsa-miR-199b-3p
- hsa-let-7a-5p
- hsa-miR-362-3p
- hsa-miR-1538
- hsa-miR-148b-3p
- hsa-miR-374b-5p
- hsa-miR-138-2-3p
- hsa-miR-1208
- hsa-miR-548d-3p
- hsa-miR-144-5p
- hsa-miR-499a-5p
- hsa-miR-197-3p
